Organism: Homo sapiens
Source: ChEA3, Enrichr query co-occurrence library
Content: the 300 genes that most often appear with the factor in gene lists submitted for enrichment analysis

Co-occurring genes (298):
AURKB, TOP2A, RRM2, ASPM, LRIG1, CEP55, MKI67, CENPF, KIF11, CCNA2, CDK1, HMMR, BIRC5, DTL, PBK, TPX2, NUSAP1, TTK, PRC1, AURKA, KIF23, ANLN, BUB1, CCNB1, NCAPG,
NDC80, MELK, EXO1, CCNE2, LMNB1, CDC6, FOXM1, KIF2C, SHCBP1, RACGAP1, DEPDC1, CCNB2, UBE2C, MCM10, CENPE, DLGAP5, NCOA3, GTSE1, KIF20A, KIF4A, CDCA8, MAD2L1, EGR1, NCAPG2, HELLS,
CDKN3, KIF14, HMGB2, NEK2, ATAD2, KIF15, NCAPH, BHLHE40, KNL1, TK1, NUF2, MCM7, MCM6, ASF1B, SPC25, TRIP13, CKAP2L, MCM3, PLK4, CDC20, ECT2, HJURP, BRCA1, SPAG5, MYBL2,
CDC45, BUB1B, FANCA, MRPL36, STIL, PLK1, TYMS, RAD51, NEIL3, CDCA3, CENPA, TACC3, UHRF1, FOS, MCM4, UBE2T, CDCA2, CLSPN, ARHGAP11A, FANCI, E2F8, THBS1, FBXO5, E2F7, MCM5,
BLM, STMN1, ESCO2, GINS1, CKS2, BARD1, CDC7, SKA1, CKAP2, MYC, CCND1, RAD51AP1, KIF20B, SACK1D, PRR11, SGO1, POLE2, CDC25A, SMC4, SMC2, KIF18B, PSRC1, GINS2, DUSP6, PTTG1,
KIF18A, E2F1, CDT1, ZWINT, CDCA5, CHEK1, DIAPH3, PRIM1, KIFC1, TMPO, PCLAF, CENPM, EZH2, DDIT4, CDCA7, POLK, SERPINB8, RFC3, CCN2, OIP5, ATF3, CDKN1A, ERCC6L, VCAN, KPNA2,
SGO2, MYB, SGK1, CENPK, CENPI, TROAP, ESPL1, CENPU, PXDN, PMAIP1, DEPDC1B, WDHD1, ARL4C, PTGS2, PIMREG, SERPINE1, CKS1B, ZWILCH, FEN1, RRM1, IQGAP3, BTG2, CDC25C, POLA1, RGS2,
PRSS23, CAV1, DNA2, PLK2, SLC7A11, JUN, PHLDA1, CXCL10, CCN1, GDF15, CIT, GMNN, CHEK2, DUSP12, WDR76, KLF4, ID1, DHFR, BRCA2, DDIAS, DSCC1, CD44, H2AX, CCNF, KNTC1,
SPDL1, ADAMTS1, SKA3, PTP4A3, HBEGF, ENC1, TIMELESS, DUSP4, TFRC, E2F2, FANCD2, CXCR4, CXXC1, SPC24, RFC4, IGFBP3, FN1, NCAPD2, EFEMP1, CDK6, FHL2, CYP1B1, TGFBR3, DPYSL2, RND3,
DLEC1, SLC7A5, CHAF1B, RAD54L, CELSR1, TXNIP, TCF19, HOOK2, PCNA, KLF6, PKMYT1, CDKN2C, DBF4, CPA4, SOCS2, SLC25A15, ADM, EGR2, DDR2, CCND2, IRS2, SKP2, NIBAN1, GADD45B, VRK1,
STAT1, HOOK1, CHAF1A, H1-2, SERPINE2, MLF2, WEE1, MEST, RBL1, CENPN, HASPIN, FOSL1, NR4A2, ITGA6, ETS1, LRP8, ATAD5, TNFAIP3, PLAU, SEMA3C, ANXA3, SMIM29, DUSP5, AKAP12, LGALS1,
IER3, PDPK1, ID2, TGFBI, FIGNL1, NT5E, ID3, ORC6, POLR1B, ANXA1, INSIG1, IL7R, TGM2, CNTN1, PMEPA1, PHF19, PSAT1, ADRB2, POPDC1, STC2, PLAUR, MASTL, EMP1

Transcription factor: MYBL1 (MYB proto-oncogene like 1)
